Organism: Rattus norvegicus
Source: DrugCentral

Targets (5):
- Kcnn3 (potassium calcium-activated channel subfamily N member 3): pKi 5.04; ion channel
- Chrna7 (cholinergic receptor nicotinic alpha 7 subunit): pKi 5.32; ion channel
- Kcnn2 (potassium calcium-activated channel subfamily N member 2): blocker; pIC50 5.6; ion channel
- Chrnb2 (cholinergic receptor nicotinic beta 2 subunit): pKi 5.01; ion channel
- Chrna4 (cholinergic receptor nicotinic alpha 4 subunit): pKi 5.01; ion channel

Compound: tubocurarine
